# GO0045657 positive regulation of monocyte differentiation

Organism: Mus musculus
Source: miEAA, miRWalk GO mature

microRNAs (5):
- mmu-miR-122-5p
- mmu-miR-16-5p
- mmu-miR-24-3p
- mmu-miR-27b-3p
- mmu-miR-29b-3p
